GO term: prostate gland development
Species: Bos taurus
Database: Gene Ontology annotations
Description: The process whose specific outcome is the progression of the prostate gland over time, from its formation to the mature structure. The prostate gland is a partly muscular, partly glandular body that is situated near the base of the mammalian male urethra and secretes an alkaline viscid fluid which is a major constituent of the ejaculatory fluid.
Identifier: GO:0030850
Synonyms: prostate development
Parent terms: is a reproductive structure development; is a gland development; part of urogenital system development
Child terms with annotated genes: prostate gland morphogenesis (2); prostate gland growth (1)
Aspect: biological process
Evidence codes: IEA electronic annotation

Genes annotated directly (2):
- SOX9 (SRY-box transcription factor 9): involved in, IEA
- NKX3-1 (NK3 homeobox 1): involved in, IEA

Further genes annotated to more specific terms (2):
CRIP1 PSAP
